Organism: Homo sapiens
Source: miEAA, GO Annotations indirect mature

microRNAs (388):
hsa-let-7a-3p hsa-let-7b-3p hsa-let-7b-5p hsa-let-7c-5p hsa-let-7f-1-3p hsa-let-7f-2-3p hsa-let-7g-5p hsa-let-7i-5p hsa-miR-1-3p hsa-miR-101-3p hsa-miR-106a-3p hsa-miR-106a-5p hsa-miR-106b-5p hsa-miR-107 hsa-miR-10b-3p hsa-miR-10b-5p hsa-miR-1185-1-3p hsa-miR-1185-2-3p hsa-miR-1207-5p hsa-miR-1228-3p hsa-miR-122b-5p hsa-miR-1237-3p hsa-miR-1238-3p hsa-miR-124-3p hsa-miR-1245a
hsa-miR-1248 hsa-miR-125a-5p hsa-miR-1264 hsa-miR-1266-3p hsa-miR-1267 hsa-miR-127-5p hsa-miR-1271-5p hsa-miR-1277-3p hsa-miR-128-3p hsa-miR-1283 hsa-miR-1287-5p hsa-miR-129-5p hsa-miR-1299 hsa-miR-1304-3p hsa-miR-1305 hsa-miR-1307-3p hsa-miR-130b-5p hsa-miR-132-3p hsa-miR-1324 hsa-miR-134-5p hsa-miR-135a-5p hsa-miR-135b-5p hsa-miR-137-3p hsa-miR-139-5p hsa-miR-141-3p
hsa-miR-142-5p hsa-miR-143-3p hsa-miR-143-5p hsa-miR-144-3p hsa-miR-145-5p hsa-miR-146a-5p hsa-miR-148a-3p hsa-miR-148b-3p hsa-miR-153-5p hsa-miR-155-3p hsa-miR-155-5p hsa-miR-15a-5p hsa-miR-15b-5p hsa-miR-16-5p hsa-miR-17-5p hsa-miR-181a-5p hsa-miR-181c-5p hsa-miR-182-5p hsa-miR-1827 hsa-miR-183-3p hsa-miR-183-5p hsa-miR-188-5p hsa-miR-18a-5p hsa-miR-18b-5p hsa-miR-1909-3p
hsa-miR-191-5p hsa-miR-1915-3p hsa-miR-192-3p hsa-miR-193a-3p hsa-miR-195-5p hsa-miR-196a-3p hsa-miR-196a-5p hsa-miR-199a-5p hsa-miR-199b-5p hsa-miR-200a-3p hsa-miR-200b-3p hsa-miR-200c-3p hsa-miR-203a-3p hsa-miR-204-5p hsa-miR-205-5p hsa-miR-206 hsa-miR-208a-5p hsa-miR-208b-5p hsa-miR-20a-5p hsa-miR-20b-5p hsa-miR-21-5p hsa-miR-210-5p hsa-miR-211-5p hsa-miR-2115-3p hsa-miR-212-3p
hsa-miR-214-3p hsa-miR-216a-3p hsa-miR-217-5p hsa-miR-218-2-3p hsa-miR-218-5p hsa-miR-219a-5p hsa-miR-2276-3p hsa-miR-2276-5p hsa-miR-23a-5p hsa-miR-23b-3p hsa-miR-23b-5p hsa-miR-24-3p hsa-miR-25-3p hsa-miR-26a-5p hsa-miR-26b-5p hsa-miR-27a-3p hsa-miR-27b-3p hsa-miR-296-5p hsa-miR-299-5p hsa-miR-29a-3p hsa-miR-29b-1-5p hsa-miR-29b-3p hsa-miR-300 hsa-miR-30a-3p hsa-miR-30a-5p
hsa-miR-30b-5p hsa-miR-30c-5p hsa-miR-30d-5p hsa-miR-30e-5p hsa-miR-3118 hsa-miR-3121-5p hsa-miR-3124-3p hsa-miR-3127-3p hsa-miR-3135b hsa-miR-3140-3p hsa-miR-3148 hsa-miR-3164 hsa-miR-32-5p hsa-miR-323a-3p hsa-miR-324-5p hsa-miR-326 hsa-miR-329-3p hsa-miR-330-3p hsa-miR-335-3p hsa-miR-335-5p hsa-miR-339-3p hsa-miR-342-5p hsa-miR-34a-5p hsa-miR-34b-3p hsa-miR-34c-5p
hsa-miR-3606-5p hsa-miR-361-5p hsa-miR-3613-3p hsa-miR-3619-5p hsa-miR-362-3p hsa-miR-363-3p hsa-miR-3652 hsa-miR-3655 hsa-miR-3661 hsa-miR-3679-3p hsa-miR-3681-3p hsa-miR-3685 hsa-miR-3690 hsa-miR-3691-5p hsa-miR-371a-5p hsa-miR-372-5p hsa-miR-374a-3p hsa-miR-375-3p hsa-miR-376b-5p hsa-miR-376c-5p hsa-miR-377-3p hsa-miR-378a-3p hsa-miR-378b hsa-miR-378c hsa-miR-378d
hsa-miR-378e hsa-miR-378f hsa-miR-378h hsa-miR-378i hsa-miR-381-3p hsa-miR-384 hsa-miR-3929 hsa-miR-3942-3p hsa-miR-410-3p hsa-miR-422a hsa-miR-423-3p hsa-miR-424-5p hsa-miR-425-5p hsa-miR-4274 hsa-miR-4279 hsa-miR-4282 hsa-miR-4284 hsa-miR-4287 hsa-miR-4291 hsa-miR-4326 hsa-miR-4327 hsa-miR-4328 hsa-miR-4430 hsa-miR-4436b-5p hsa-miR-4445-5p
hsa-miR-4446-5p hsa-miR-4452 hsa-miR-4469 hsa-miR-4478 hsa-miR-4480 hsa-miR-4485-5p hsa-miR-4490 hsa-miR-449a hsa-miR-4501 hsa-miR-4502 hsa-miR-452-5p hsa-miR-4635 hsa-miR-4638-5p hsa-miR-4639-3p hsa-miR-4649-3p hsa-miR-4666a-3p hsa-miR-4671-5p hsa-miR-4676-3p hsa-miR-4685-3p hsa-miR-4690-3p hsa-miR-4691-5p hsa-miR-4693-5p hsa-miR-4695-3p hsa-miR-4698 hsa-miR-4699-3p
hsa-miR-4722-5p hsa-miR-4726-3p hsa-miR-4731-3p hsa-miR-4733-5p hsa-miR-4749-3p hsa-miR-4752 hsa-miR-4753-3p hsa-miR-4755-5p hsa-miR-4757-5p hsa-miR-4763-3p hsa-miR-4768-3p hsa-miR-4772-3p hsa-miR-4774-5p hsa-miR-4782-3p hsa-miR-4782-5p hsa-miR-4789-5p hsa-miR-4793-5p hsa-miR-4801 hsa-miR-484 hsa-miR-485-5p hsa-miR-486-5p hsa-miR-495-5p hsa-miR-497-5p hsa-miR-5003-3p hsa-miR-5006-3p
hsa-miR-5009-5p hsa-miR-503-3p hsa-miR-503-5p hsa-miR-504-3p hsa-miR-505-3p hsa-miR-508-3p hsa-miR-5088-3p hsa-miR-5089-3p hsa-miR-5092 hsa-miR-510-3p hsa-miR-5100 hsa-miR-514a-3p hsa-miR-514b-3p hsa-miR-515-5p hsa-miR-516b-5p hsa-miR-5196-3p hsa-miR-519d-3p hsa-miR-519d-5p hsa-miR-519e-5p hsa-miR-520d-5p hsa-miR-520h hsa-miR-524-5p hsa-miR-543 hsa-miR-548aa hsa-miR-548ac
hsa-miR-548ae-3p hsa-miR-548ah-3p hsa-miR-548aj-3p hsa-miR-548am-3p hsa-miR-548ap-3p hsa-miR-548aq-3p hsa-miR-548as-3p hsa-miR-548at-3p hsa-miR-548at-5p hsa-miR-548av-3p hsa-miR-548ay-3p hsa-miR-548bb-3p hsa-miR-548d-3p hsa-miR-548g-3p hsa-miR-548h-3p hsa-miR-548j-3p hsa-miR-548t-3p hsa-miR-548x-3p hsa-miR-548z hsa-miR-5582-3p hsa-miR-5590-3p hsa-miR-561-3p hsa-miR-5680 hsa-miR-5685 hsa-miR-5695
hsa-miR-5698 hsa-miR-5701 hsa-miR-5702 hsa-miR-5706 hsa-miR-607 hsa-miR-6072 hsa-miR-6079 hsa-miR-6081 hsa-miR-6124 hsa-miR-6128 hsa-miR-6165 hsa-miR-619-3p hsa-miR-623 hsa-miR-624-3p hsa-miR-627-3p hsa-miR-631 hsa-miR-636 hsa-miR-642a-5p hsa-miR-6499-3p hsa-miR-6501-5p hsa-miR-6512-5p hsa-miR-652-3p hsa-miR-665 hsa-miR-668-5p hsa-miR-670-3p
hsa-miR-6716-5p hsa-miR-6722-3p hsa-miR-6741-3p hsa-miR-6744-3p hsa-miR-6749-3p hsa-miR-6756-3p hsa-miR-6761-3p hsa-miR-6764-5p hsa-miR-6766-3p hsa-miR-6783-5p hsa-miR-6787-3p hsa-miR-6792-3p hsa-miR-6794-3p hsa-miR-6808-5p hsa-miR-6818-3p hsa-miR-6820-3p hsa-miR-6826-3p hsa-miR-6832-3p hsa-miR-6833-5p hsa-miR-6835-3p hsa-miR-6838-5p hsa-miR-6840-3p hsa-miR-6844 hsa-miR-6868-3p hsa-miR-6880-3p
hsa-miR-6884-5p hsa-miR-6885-3p hsa-miR-6891-3p hsa-miR-6892-3p hsa-miR-6893-5p hsa-miR-7-1-3p hsa-miR-7152-5p hsa-miR-7160-5p hsa-miR-744-5p hsa-miR-761 hsa-miR-765 hsa-miR-7843-3p hsa-miR-8056 hsa-miR-8058 hsa-miR-8062 hsa-miR-8063 hsa-miR-8066 hsa-miR-8079 hsa-miR-8084 hsa-miR-8485 hsa-miR-875-3p hsa-miR-876-3p hsa-miR-892c-3p hsa-miR-9-3p hsa-miR-9-5p
hsa-miR-921 hsa-miR-922 hsa-miR-92a-3p hsa-miR-92b-3p hsa-miR-93-3p hsa-miR-93-5p hsa-miR-935 hsa-miR-937-5p hsa-miR-940 hsa-miR-944 hsa-miR-96-5p hsa-miR-98-3p hsa-miR-98-5p

microRNA set: pulmonary valve morphogenesis (GO:0003184)
